abnormal megakaryocyte progenitor cell morphology
Mus musculus, Mouse Genome Informatics, Mammalian Phenotype annotations of single-gene genotypes

any structural anomaly of the progenitor cells of the thrombocytic (platelet) line of cells

Identifier: MP:0002413
Synonyms: abnormal CFU-Mk morphology; abnormal colony forming unit megakaryocyte morphology; abnormal megacaryocyte progenitor cell morphology; abnormal megakaryoblast morphology; abnormal promegacaryocyte morphology; abnormal promegakaryocyte morphology
Parent terms: is a abnormal bone marrow cell morphology/development; is a abnormal myeloid cell morphology; is a abnormal hematopoietic precursor cell morphology
Child terms with annotated genes: abnormal megakaryocyte progenitor cell number (2)

Genes whose perturbation gives this phenotype (21):
- Meis1 (Meis homeobox 1): Meis1<tm1Mtor>/Meis1<tm1Mtor> PMID:15882575
- Icam2 (intercellular adhesion molecule 2): Icam2<tm1Jcgr>/Icam2<tm1Jcgr> PMID:10023766
- Hprt1 (hypoxanthine phosphoribosyltransferase 1): Hprt1<tm1(Rcan1)Zyga>/Hprt1<+> PMID:23446734
- Zfpm1 (zinc finger protein, multitype 1): Zfpm1<tm1Sho>/Zfpm1<tm1Sho> PMID:12077323; Zfpm1<tm1.1Geab>/Zfpm1<tm1.1Geab> PMID:19927129; Zfpm1<tm1.1Esv>/Zfpm1<tm1.1Esv> PMID:20010697
- Fli1 (Fli1 proto-oncogene, ETS transcription factor): Fli1<tm1Adh>/Fli1<tm1Adh> PMID:10981960
- Gt(ROSA)26Sor (gene trap ROSA 26, Philippe Soriano): Gt(ROSA)26Sor<tm2(H1/tetO-RNAi:Kdm1a)Arte>/Gt(ROSA)26Sor<+> PMID:22699452
- Urah (urate (5-hydroxyiso-) hydrolase): Urah<plt2>/Urah<plt2> PMID:20823251
- Senp1 (SUMO1/sentrin specific peptidase 1): Senp1<tm1.1Wami>/Senp1<tm1.1Wami> PMID:20457756
- Gata1 (GATA binding protein 1): Gata1<tm2Sho>/Gata1<tm2Sho> PMID:12149188; Gata1<tm7Sho>/Gata1<tm7Sho> PMID:15895080; Gata1<tm7Sho>/Y PMID:15895080; 7 more
- Cbfa2t3 (CBFA2/RUNX1 translocation partner 3): Cbfa2t3<tm1.1Swh>/Cbfa2t3<tm1.1Swh> PMID:18710942
- Mpl (Mpl proto-oncogene, thrombopoietin receptor): Mpl<tm1Wsa>/Mpl<tm1Wsa> PMID:8630375; Mpl<hlb219>/Mpl<hlb219> PMID:19059699; Mpl<tm1Fjs>/Mpl<tm1Fjs> PMID:10611229
- Foxp3 (forkhead box P3): Foxp3<sf>/Y PMID:19661482
- Trp53 (transformation related protein 53): Trp53<tm2Wahl>/Trp53<tm2Wahl> PMID:21724834
- Fes (Fes proto-oncogene, tyrosine kinase): Fes<tm1Mcs>/Fes<tm1Mcs> PMID:11021537
- Osmr (oncostatin M receptor): Osmr<tm1Mtan>/Osmr<tm1Mtan> PMID:12855584
- Gata2 (GATA binding protein 2): Gata2<tm4.1Sho>/Gata2<tm4.1Sho> PMID:21398579
- Abcg5 (ATP binding cassette subfamily G member 5): Abcg5<trac>/Abcg5<trac> PMID:19846887
- Jarid2 (jumonji and AT-rich interaction domain containing 2): Jarid2<jumonji>/Jarid2<jumonji> PMID:11301191
- Lmo2 (LIM domain only 2): Lmo2<tm2(cre)Thr>/Lmo2<+> PMID:19966810
- Pgm3 (phosphoglucomutase 3): Pgm3<mld1>/Pgm3<mld1> PMID:17548465
- Runx1 (runt related transcription factor 1): Runx1<tm1.1(RUNX1*)Homy>/Runx1<tm1.1(RUNX1*)Homy> PMID:20647008

Further genes annotated to more specific terms (2):
Prdm11, Arhgap21
